V$OCT1 07
Homo sapiens, Enrichr library Genome Browser PWMs

Set type: genes with a predicted binding motif of a transcription factor near the promoter
Resource: http://hgdownload.cse.ucsc.edu/goldenPath/hg18/database/

Genes (170):
CD79B TOB1 MYO18A TUBB4A PHOX2B TMTC2 NEUROD6 TRERF1 PRICKLE2 KRTAP11-1 CLVS1 MTUS1 TBXAS1 SEMA5B JAZF1 CDK14 ZIC1 KCNQ1DN UBE3A FOXP2 USP28 NEK10 TSPYL2 ELAVL4 RALGPS2
MAGEE2 DCUN1D3 PDZRN4 GREM2 CXADR C7orf33 IL17F RFTN2 DIXDC1 HS6ST2 NOL4L ABL2 ETV1 NEDD4 IL25 IGF2-AS KIF3B ESRRG ELP4 HOATZ GRHL2 COLCA1 IRX2-DT MGAT4C SOX3
SCRN1 PLCB1 ZNF271P CSNK1G1 PRR34 FLJ45831 LMO4 CRYZL1 FGFR2 LOC57149 ADORA2A HOXD9 ZIC4 CCDC14 RANBP6 NR2F1 CADM1 NEO1 HNRNPH1 STOML2 NUDT3 IRX2 SCOC LOC159091 MBP
FAM53C FOXB1 NFIX KCNN3 C2CD5 WNT11 TMOD2 NOS1 CCDC80 FOXN3 COMMD10 POU3F4 LOC283932 FZD4 PTPN22 KMT2C MASP2 ZNF148 MKS1 TSLIG3A GDI1 IRAK1 ANKRD11 MAP3K20 ISL1
NFIA TGM3 CD36 NUBPL TRAF3 GRHL3 TNNI3K HDAC9 SCML4 PTGR3 ADD3 HEPACAM FAM50A BDNF IMMP1L NDP SLC25A13 CCND1 HEPH NUDT6 SKIDA1 ASXL1 BTBD3 NEIL3 IRX4
CCDC91 LOC284018 SALL3 LRFN5 NXPH1 ZBTB10 BACE2 SLA ATOH1 BARHL2 BCL11B RUNX1T1 FRMD4A MYT1 EN1 CAMKV FAM53B CABCOCO1 FGF11 RARB RAB26 CNTNAP4 LAMP5 CSN1S1 NPHP4
ITSN1 LDB2 XYLT2 RCAN1 MID1 DTNA CSF3 SERTAD4 PLEKHA6 HOXA10 ATP13A4 SALL1 ATM CPEB4 LINC00470 GPR85 ODAPH BCOR RUNX1 KCNQ5
